Organism: Sus scrofa
Source: Gene Ontology annotations
Aspect: biological process
Evidence codes: IEA electronic annotation

Genes annotated directly (1):
- NPPC (natriuretic peptide C): involved in, IEA

GO term: response to oxygen-glucose deprivation
Any process that results in a change in state or activity of a cell or an organism (in terms of movement, secretion, enzyme production, gene expression, etc.) as a result of the deprivation of oxygen and glucose.
Identifier: GO:0090649
Synonyms: response to OGD
Parent terms: is a response to nutrient levels; is a response to decreased oxygen levels
